# oxidoreductase activity, acting on the aldehyde or oxo group of donors, disulfide as acceptor

Organism: Dictyostelium discoideum
Source: Gene Ontology annotations
Aspect: molecular function
Evidence codes: IEA electronic annotation

Catalysis of an oxidation-reduction (redox) reaction in which an aldehyde or ketone (oxo) group acts as a hydrogen or electron donor and reduces a disulfide.

Genes annotated directly: enables, IEA (4):
bkdA odhA ogdh pdhA

Further genes annotated to more specific terms (2):
bkdB, pdhB

Identifier: GO:0016624
Synonyms: oxidoreductase activity, acting on the aldehyde or oxo group of donors, disulphide as acceptor
Parent terms: is a oxidoreductase activity, acting on the aldehyde or oxo group of donors
Child terms with annotated genes: branched-chain 2-oxo acid dehydrogenase activity (2); oxoglutarate dehydrogenase (succinyl-transferring) activity (2); pyruvate dehydrogenase (acetyl-transferring) activity (2); 2-oxoadipate dehydrogenase activity (1)
